cardiac muscle tissue growth involved in heart morphogenesis
Bos taurus, Gene Ontology annotations

The developmental growth of cardiac muscle tissue that contributes to the shaping of the heart.

Identifier: GO:0003245
Parent terms: is a growth involved in heart morphogenesis; is a cardiac muscle tissue growth; part of cardiac muscle tissue morphogenesis
Aspect: biological process
Evidence codes: IEA electronic annotation; ISS sequence or structural similarity

Genes annotated directly (1):
- S1PR1 (sphingosine-1-phosphate receptor 1): involved in, ISS; IEA
